# response to ketone

Organism: Bos taurus
Source: Gene Ontology annotations
Aspect: biological process
Evidence codes: IEA electronic annotation

A response that results in a state of tolerance to ketone.

Genes annotated directly (1):
- NR3C1 (nuclear receptor subfamily 3 group C member 1): involved in, IEA

Further genes annotated to more specific terms (50):
- A0AAA9TJD5
- A0AAF6YHR7
- A0AAF6ZDH4
- ABHD2 (abhydrolase domain containing 2, acylglycerol lipase)
- ADAM15 (ADAM metallopeptidase domain 15)
- ADCY1 (adenylate cyclase 1)
- ADCY5 (adenylate cyclase 5)
- AQP1 (aquaporin 1)
- AR (androgen receptor)
- BGLAP (bone gamma-carboxyglutamate protein)
- CASP9 (caspase 9)
- CFTR (CF transmembrane conductance regulator)
- CSN1S1 (casein alpha s1)
- CSN1S2 (casein alpha-S2)
- CSN2 (casein beta)
- CSN3 (casein kappa)
- GATD1 (glutamine amidotransferase class 1 domain containing 1)
- GNAI1 (G protein subunit alpha i1)
- GNAQ (G protein subunit alpha q)
- GNB1 (G protein subunit beta 1)
- GNG2 (G protein subunit gamma 2)
- HAGH (hydroxyacylglutathione hydrolase)
- HAGHL (hydroxyacylglutathione hydrolase like)
- KLF9 (KLF transcription factor 9)
- LALBA (lactalbumin alpha)
- LARP1 (La ribonucleoprotein 1, translational regulator)
- MAP4K1 (mitogen-activated protein kinase kinase kinase kinase 1)
- MIR342 (microRNA mir-342)
- NKX3-1 (NK3 homeobox 1)
- NR1H3 (nuclear receptor subfamily 1 group H member 3)
- PARK7 (Parkinsonism associated deglycase)
- PCK1 (phosphoenolpyruvate carboxykinase 1)
- PCK2 (phosphoenolpyruvate carboxykinase 2, mitochondrial)
- PNKD (PNKD metallo-beta-lactamase domain containing)
- POSTN (periostin)
- PTGER1 (prostaglandin E receptor 1)
- PTGER2 (prostaglandin E receptor 2)
- PTGER4 (prostaglandin E receptor 4)
- PTGFR (prostaglandin F receptor)
- SCN11A (sodium voltage-gated channel alpha subunit 11)
- SLC5A5 (solute carrier family 5 member 5)
- SPHK2 (sphingosine kinase 2)
- SPP1 (secreted phosphoprotein 1)
- TGFB1 (transforming growth factor beta 1)
- TGFB2 (transforming growth factor beta 2)
- TGFBR3 (transforming growth factor beta receptor 3)
- VPS54 (VPS54 subunit of GARP complex)
- WBP2 (WW domain binding protein 2)
- WNK4 (WNK lysine deficient protein kinase 4)
- YAP1 (Yes1 associated transcriptional regulator)

Identifier: GO:1901654
Parent terms: is a response to oxygen-containing compound
Child terms with annotated genes: response to progesterone (12); response to vitamin K (2); response to testosterone (3); response to prostaglandin E (10); response to cortisol (1); response to methylglyoxal (5); response to dexamethasone (6); response to prostaglandin D (1); response to rapamycin (1); cellular response to ketone (32); response to dehydroepiandrosterone (5); response to 11-deoxycorticosterone (5); response to aldosterone (2); response to forskolin (6); response to phorbol 13-acetate 12-myristate (3)
